GO term: pseudouridine synthesis
Species: Rattus norvegicus
Database: Gene Ontology annotations
Description: The intramolecular conversion of uridine to pseudouridine within an RNA molecule.
Identifier: GO:0001522
Synonyms: pseudouridylation
Parent terms: is a RNA modification
Child terms with annotated genes: rRNA pseudouridine synthesis (9); tRNA pseudouridine synthesis (10); snRNA pseudouridine synthesis (3); mRNA pseudouridine synthesis (9)
Aspect: biological process
Evidence codes: IBA biological aspect of ancestor; IEA electronic annotation

Genes annotated directly (1):
- Pus7 (pseudouridine synthase 7): involved in, IEA; IBA

Genes annotated directly: involved in, IEA (17):
- Dkc1 (dyskerin pseudouridine synthase 1)
- Gar1 (GAR1 ribonucleoprotein)
- Naf1 (nuclear assembly factor 1 ribonucleoprotein)
- Nop10 (NOP10 ribonucleoprotein)
- Nop10l1 (NOP10 ribonucleoprotein like 1)
- Nop10l2 (NOP10 ribonucleoprotein like 2)
- Pus1 (pseudouridine synthase 1)
- Pus10 (pseudouridine synthase 10)
- Pus3 (pseudouridine synthase 3)
- Pus7l (pseudouridine synthase 7 like)
- Pusl1 (pseudouridine synthase like 1)
- Rpusd1 (RNA pseudouridine synthase domain containing 1)
- Rpusd2 (RNA pseudouridine synthase domain containing 2)
- Rpusd3 (RNA pseudouridine synthase D3)
- Rpusd4 (RNA pseudouridine synthase D4)
- Trub1 (TruB pseudouridine synthase family member 1)
- Trub2 (TruB pseudouridine synthase family member 2)

Further genes annotated to more specific terms (2):
Nhp2, Tsr3
